microRNA set: receptor localization to synapse
Species: Homo sapiens
Database: miEAA, miRPathDB GO Biological process mature

microRNAs (2):
- hsa-miR-27a-5p
- hsa-miR-585-3p
